Chronic inflammatory demyelinating polyneuropathy
Homo sapiens, Enrichr library Rare Diseases GeneRIF Gene Lists

Set type: genes associated with a disease
Resource: https://www.ncbi.nlm.nih.gov/gene/about-generif

Genes (48):
AIF1, AIRE, BANK1, BDNF, BLK, CACNA1A, CD1A, CD1E, CD59, CLEC10A, CNTN1, CNTN2, CSGALNACT1, CST3, CTLA4, CYBB, EZR, FCGR2B, GJB1, GLDN, HIF1A, HLA-DRB1, HP, ICOS, ICOSLG,
KIF1B, MAG, MMP2, MMP9, MPZ, MSN, NEFL, NFASC, NRG3, PMP22, PRF1, PTPN22, RDX, SH2D2A, STAT1, STAT3, TAPBP, TBX21, TDP2, TGFB1, TNFRSF1A, TNFSF13B, TTR
